Gene set: release of sequestered calcium ion into cytosol by sarcoplasmic reticulum
Species: Homo sapiens
Database: Harmonizome dataset GO Biological Process Annotations
Description: The process in which the release of sequestered calcium ion by sarcoplasmic reticulum into cytosol occurs via calcium release channels. (Gene Ontology, GO_0014808)
Link: http://amigo.geneontology.org/amigo/term/GO:0014808
Set type: biological process
Association: gene-biological process associations from curated gene annotations
Measurement: association by literature curation

Genes (7):
CCL3, CCR5, FKBP1B, NOL3, RYR1, RYR2, TRDN
